GO term: cellular response to lipoteichoic acid
Species: Mus musculus
Database: Gene Ontology annotations
Description: Any process that results in a change in state or activity of a cell (in terms of movement, secretion, enzyme production, gene expression, etc.) as a result of a lipoteichoic acid stimulus; lipoteichoic acid is a major component of the cell wall of gram-positive bacteria and typically consists of a chain of glycerol-phosphate repeating units linked to a glycolipid anchor.
Identifier: GO:0071223
Synonyms: cellular response to LTA
Parent terms: is a response to lipoteichoic acid; is a cellular response to molecule of bacterial origin; is a cellular response to oxygen-containing compound
Aspect: biological process
Evidence codes: IDA direct assay; IEA electronic annotation; IMP mutant phenotype; ISO sequence orthology

Genes annotated directly (10):
- Cd14 (CD14 antigen): acts upstream of or within, ISO
- Cd36 (CD36 molecule): acts upstream of or within, IDA (occurs in macrophage) PMID:15690042; IMP (occurs in macrophage) PMID:15690042; IMP PMID:16061696
- Lbp (lipopolysaccharide binding protein): acts upstream of or within, ISO
- Mapk14 (mitogen-activated protein kinase 14): involved in, ISO
- Rela (Rela proto-oncogene, NFKB subunit): involved in, IEA; ISO
- Ripk2 (receptor (TNFRSF)-interacting serine-threonine kinase 2): acts upstream of or within, IMP (occurs in macrophage) PMID:11894098
- Tirap (toll-interleukin 1 receptor (TIR) domain-containing adaptor protein): acts upstream of or within, IMP (occurs in macrophage) PMID:15690042
- Tlr2 (toll-like receptor 2): acts upstream of or within, IMP (occurs in macrophage) PMID:15690042; ISO | involved in, ISO
- Tlr4 (toll-like receptor 4): acts upstream of or within, IMP (occurs in peritoneal macrophage) PMID:10549626
- Trem2 (triggering receptor expressed on myeloid cells 2): involved in, IDA PMID:12847223
